Organism: Mus musculus
Source: Alliance of Genome Resources curated wild-type expression
Aspect: anatomical structure

Genes expressed here (24):
- Malrd1 (MAM and LDL receptor class A domain containing 1): (TS28, RNA in situ) PMID:23747249
- Cdh1 (cadherin 1): (TS28, immunohistochemistry) PMID:42649200
- Ctnnb1 (catenin beta 1): (TS28, immunohistochemistry) PMID:24923387; (TS28, immunohistochemistry) PMID:19170756
- Bco1 (beta-carotene oxygenase 1): (TS28, RNA in situ) PMID:18093975
- Apob (apolipoprotein B): (TS27, immunohistochemistry) PMID:17983586
- Reg3g (regenerating islet-derived 3 gamma): (TS28, RNA in situ) PMID:21681751
- Isl1 (ISL1 transcription factor, LIM/homeodomain): (TS28, immunohistochemistry) PMID:21220053
- Pls1 (plastin 1 (I-isoform)): (TS28, immunohistochemistry) PMID:24923387
- Fgfr2 (fibroblast growth factor receptor 2): (TS24, RNA in situ) PMID:7655084
- Rbm8a2 (RNA binding motif protein 8A2): (TS28, RNA in situ) PMID:16009965
- Ptprh (protein tyrosine phosphatase receptor type H): (TS28, immunohistochemistry) PMID:19170756
- Psap (prosaposin): (TS28, RNA in situ) PMID:7992842
- Atp1b1 (ATPase, Na+/K+ transporting, beta 1 polypeptide): (TS23, RNA in situ) PMID:21267068
- Krt19 (keratin 19): (TS28, immunohistochemistry) PMID:24923387
- Tjp1 (tight junction protein 1): (TS28, immunohistochemistry) PMID:42649200
- Asah2 (N-acylsphingosine amidohydrolase 2): (TS28, immunohistochemistry) PMID:14557071
- Dsc2 (desmocollin 2): (TS28, immunohistochemistry) PMID:42649200
- Ezr (ezrin): (TS28, immunohistochemistry) PMID:19170756; (TS28, immunohistochemistry) PMID:24923387
- Ocln (occludin): (TS28, immunohistochemistry) PMID:42649200
- Nherf1 (NHERF family PDZ scaffold protein 1): (TS28, immunohistochemistry) PMID:19170756
- Stau1 (staufen double-stranded RNA binding protein 1): (TS28, RNA in situ) PMID:16009965; (TS28, immunohistochemistry) PMID:16009965
- Mki67 (antigen identified by monoclonal antibody Ki 67): (TS28, immunohistochemistry) PMID:24923387
- Reg3b (regenerating islet-derived 3 beta): (TS28, RNA in situ) PMID:21681751
- Sst (somatostatin): (TS28, immunohistochemistry) PMID:21220053

Structure: jejunum epithelium
Identifier: EMAPA:18668
Parent terms: is a midgut epithelium; is a small intestine epithelium; part of jejunum mucosa
